Organism: Homo sapiens
Source: Probes & Drugs

Targets (5):
- PHKA2 (phosphorylase kinase regulatory subunit alpha 2): biochemical pActivity 4.5
- ALDH1A1 (aldehyde dehydrogenase 1 family member A1): biochemical pActivity 4.45
- TGR: biochemical pActivity 4.3
- AMPC: biochemical pActivity 4.35
- LMNA (lamin A/C): biochemical pActivity 4.95

Compound: WAY-628803
